Dermatitis, Irritant
Homo sapiens, DisGeNET, curated associations

UMLS: C0162823
Class: Disease or Syndrome

Associated genes (9):
- C2 (complement C2): score 0.30; CTD; 1 papers
- CBR1 (carbonyl reductase 1): score 0.30; CTD; 1 papers
- HLA-DPA1 (major histocompatibility complex, class II, DP alpha 1): score 0.30; CTD; 1 papers
- HLA-DPB1 (major histocompatibility complex, class II, DP beta 1): score 0.30; CTD; 1 papers
- IER3 (immediate early response 3): score 0.30; CTD; 1 papers
- TRIM10 (tripartite motif containing 10): score 0.30; CTD; 1 papers
- TRIM31 (tripartite motif containing 31): score 0.30; CTD; 1 papers
- TRIM40 (tripartite motif containing 40): score 0.30; CTD; 1 papers
- OR2B3 (olfactory receptor family 2 subfamily B member 3): score 0.30; CTD; 1 papers
